DG(22:0/0:0/22:4n6)
Homo sapiens, Harmonizome dataset HMDB Metabolites of Enzymes

Link: http://www.hmdb.ca/metabolites/HMDB56103
Set type: metabolite
Association: protein-metabolite associations by manual literature curation
Measurement: association by literature curation

Genes (108):
- AGK (acylglycerol kinase)
- AKAP13 (A-kinase anchoring protein 13)
- ARAF (A-Raf proto-oncogene, serine/threonine kinase)
- ARHGAP29 (Rho GTPase activating protein 29)
- ARHGAP45 (Rho GTPase activating protein 45)
- ARHGEF2 (Rho/Rac guanine nucleotide exchange factor 2)
- ARHGEF28 (Rho guanine nucleotide exchange factor 28)
- AWAT1 (acyl-CoA wax alcohol acyltransferase 1)
- AWAT2 (acyl-CoA wax alcohol acyltransferase 2)
- BRAF (B-Raf proto-oncogene, serine/threonine kinase)
- CDC42BPA (CDC42 binding protein kinase alpha)
- CDC42BPB (CDC42 binding protein kinase beta)
- CDC42BPG (CDC42 binding protein kinase gamma)
- CDIPT (CDP-diacylglycerol--inositol 3-phosphatidyltransferase)
- CDS1 (CDP-diacylglycerol synthase 1)
- CDS2 (CDP-diacylglycerol synthase 2)
- CEL (carboxyl ester lipase)
- CHPT1 (choline phosphotransferase 1)
- CIT (citron rho-interacting serine/threonine kinase)
- DAGLA (diacylglycerol lipase alpha)
- DAGLB (diacylglycerol lipase beta)
- DEF8 (differentially expressed in FDCP 8 homolog)
- DGAT1 (diacylglycerol O-acyltransferase 1)
- DGAT2 (diacylglycerol O-acyltransferase 2)
- DGAT2L6 (diacylglycerol O-acyltransferase 2 like 6)
- DGKA (diacylglycerol kinase alpha)
- DGKB (diacylglycerol kinase beta)
- DGKD (diacylglycerol kinase delta)
- DGKE (diacylglycerol kinase epsilon)
- DGKG (diacylglycerol kinase gamma)
- DGKH (diacylglycerol kinase eta)
- DGKI (diacylglycerol kinase iota)
- DGKK (diacylglycerol kinase kappa)
- DGKQ (diacylglycerol kinase theta)
- GAL3ST1 (galactose-3-O-sulfotransferase 1)
- GMIP (GEM interacting protein)
- KSR1 (kinase suppressor of ras 1)
- KSR2 (kinase suppressor of ras 2)
- LIPC (lipase C, hepatic type)
- LIPE (lipase E, hormone sensitive type)
- LIPF (lipase F, gastric type)
- LIPG (lipase G, endothelial type)
- LPL (lipoprotein lipase)
- MOGAT1 (monoacylglycerol O-acyltransferase 1)
- MOGAT2 (monoacylglycerol O-acyltransferase 2)
- MOGAT3 (monoacylglycerol O-acyltransferase 3)
- MYO9B (myosin IXB)
- PCYT1A (phosphate cytidylyltransferase 1A, choline)
- PGS1 (phosphatidylglycerophosphate synthase 1)
- PITPNM1 (phosphatidylinositol transfer protein membrane associated 1)
- PLCB1 (phospholipase C beta 1)
- PLCB2 (phospholipase C beta 2)
- PLCB3 (phospholipase C beta 3)
- PLCB4 (phospholipase C beta 4)
- PLCD1 (phospholipase C delta 1)
- PLCD3 (phospholipase C delta 3)
- PLCD4 (phospholipase C delta 4)
- PLCE1 (phospholipase C epsilon 1)
- PLCG1 (phospholipase C gamma 1)
- PLCG2 (phospholipase C gamma 2)
- PLCH1 (phospholipase C eta 1)
- PLCH2 (phospholipase C eta 2)
- PLCZ1 (phospholipase C zeta 1)
- PLEKHM1 (pleckstrin homology and RUN domain containing M1)
- PLEKHM3 (pleckstrin homology domain containing M3)
- PLPP1 (phospholipid phosphatase 1)
- PLPP2 (phospholipid phosphatase 2)
- PLPP3 (phospholipid phosphatase 3)
- PNLIP (pancreatic lipase)
- PNLIPRP1 (pancreatic lipase related protein 1)
- PNLIPRP2 (pancreatic lipase related protein 2 (gene/pseudogene))
- PNLIPRP3 (pancreatic lipase related protein 3)
- PNPLA2 (patatin like domain 2, triacylglycerol lipase)
- PNPLA3 (patatin like domain 3, 1-acylglycerol-3-phosphate O-acyltransferase)
- PNPLA4 (patatin like domain 4, phospholipase and triacylglycerol lipase)
- PRKCA (protein kinase C alpha)
- PRKCB (protein kinase C beta)
- PRKCD (protein kinase C delta)
- PRKCE (protein kinase C epsilon)
- PRKCG (protein kinase C gamma)
- PRKCH (protein kinase C eta)
- PRKCI (protein kinase C iota)
- PRKCQ (protein kinase C theta)
- PRKCZ (protein kinase C zeta)
- PRKD1 (protein kinase D1)
- PRKD2 (protein kinase D2)
- PRKD3 (protein kinase D3)
- RAF1 (Raf-1 proto-oncogene, serine/threonine kinase)
- RAPGEF2 (Rap guanine nucleotide exchange factor 2)
- RASGRP1 (RAS guanyl releasing protein 1)
- RASGRP2 (RAS guanyl releasing protein 2)
- RASGRP4 (RAS guanyl releasing protein 4)
- RASSF1 (Ras association domain family member 1)
- ROCK1 (Rho associated coiled-coil containing protein kinase 1)
- ROCK2 (Rho associated coiled-coil containing protein kinase 2)
- SGMS1 (sphingomyelin synthase 1)
- SGMS2 (sphingomyelin synthase 2)
- SLC27A1 (solute carrier family 27 member 1)
- STAC3 (SH3 and cysteine rich domain 3)
- TNS2 (tensin 2)
- TRPC3 (transient receptor potential cation channel subfamily C member 3)
- TRPC6 (transient receptor potential cation channel subfamily C member 6)
- TRPC7 (transient receptor potential cation channel subfamily C member 7)
- UNC13A (unc-13 homolog A)
- UNC13B (unc-13 homolog B)
- UNC13C (unc-13 homolog C)
- VAV2 (vav guanine nucleotide exchange factor 2)
- VAV3 (vav guanine nucleotide exchange factor 3)
